IMD1 (Saccharomyces cerevisiae): relations recorded in curated interaction databases

IMD1 interacts with ARD1 (IntAct) [PMID 16554755]; COX18 (IntAct) [PMID 16554755]; IMD2 (IntAct) [PMID 16554755]; IMD3 (IntAct) [PMID 16554755]; IMD4 (IntAct) [PMID 16554755]; SMC6 (IntAct) [PMID 11805837].